# extrinsic component of endoplasmic reticulum membrane

Organism: Macaca mulatta
Source: Gene Ontology annotations
Aspect: cellular component
Evidence codes: IEA electronic annotation

The component of the endoplasmic reticulum membrane consisting of gene products and protein complexes that are loosely bound to one of its surfaces, but not integrated into the hydrophobic region.

Genes annotated directly (1):
- EMC2 (ER membrane protein complex subunit 2): located in, IEA

Identifier: GO:0042406
Synonyms: extrinsic to ER membrane
Parent terms: is a extrinsic component of organelle membrane; part of endoplasmic reticulum membrane
